collagen biosynthetic process (GO:0032964)
Rattus norvegicus, miEAA, GO Annotations indirect mature

microRNAs (1):
rno-miR-29b-3p
